Gene set: NBSUSSR
Species: Homo sapiens
Database: Harmonizome dataset COSMIC Cell Line Gene Mutation Profiles
Description: A immortal human cell line cell that has the characteristics: Isolated from a patient with hiper dopaminemia andnorepinephrinemia. (Cell Line Ontology, CLO_0050117)
Set type: cell line
Association: gene-cell line associations by mutation of gene in cell line
Measurement: gene mutation by data aggregation

Genes (668):
ABCA4, ABCC11, ABCC3, ABCC8, ABCC9, ABRA, ABTB3, ACACB, ACAN, ACOXL, ACSF3, ACSS3, ACTL7A, ACVR1B, ADAM33, ADAMTS1, ADAMTS3, ADCY9, ADGRF1, ADRB1, AFF1, AGPAT1, AGPAT3, AHCYL2, AIP,
AKT1, ALDH1A2, ALDH9A1, ALG1, ALKAL1, ALMS1, ALPK1, AMPD2, ANK1, ANKAR, ANKRD11, ANKRD17, ANKRD26, ANKRD44, ANO2, ANO3, ANO7, ANO8, ANXA10, ANXA7, AOAH, AQP6, ARAF, ARAP2, ARHGAP10,
ARHGAP29, ARHGAP31, ARHGAP32, ARHGAP33, ARHGAP5, ARHGEF10, ARHGEF5, ARID1A, ART5, ASPH, ATF4, ATF6, ATF7IP2, ATM, ATP2B2, ATP9A, ATXN2, BAZ2B, BCAN, BCL9L, BICDL1, BIRC6, BLK, BMP15, BMP2,
BMP5, BOLL, BRD10, BRINP3, BSDC1, C1QTNF9, CA4, CABIN1, CACNA2D4, CAP1, CAPN8, CAPNS1, CASQ2, CBLC, CBX2, CC2D1B, CCDC40, CCDC80, CCDC88A, CCDC93, CCNL2, CCT8L2, CD101, CD5L, CD6,
CDC6, CDH23, CDK14, CDKL2, CDKN2AIP, CENPE, CEP162, CEP85L, CFAP70, CFTR, CHD6, CHL1, CHRNA1, CILP, CITED2, CLDN22, CLIP2, CLTC, CNNM4, CNOT3, CNTNAP1, CNTNAP2, CNTNAP4, COL10A1, COL11A1,
COL24A1, COL4A1, COL5A1, COL6A6, COL8A2, COL9A1, CPAMD8, CRACD, CSMD1, CSMD2, CYFIP1, CYP4F3, CYP4X1, DAW1, DBX1, DCAF11, DDX25, DDX27, DDX43, DGCR6, DHFR, DHH, DIS3L, DISC1, DLX1,
DMWD, DNAH11, DNAH14, DOCK8, DSC3, DSEL, DSN1, DTHD1, DUSP18, DUSP19, DVL1, ECH1, ECPAS, ECT2L, EDC4, EFHB, EGFLAM, EIF2AK4, ELAVL3, ELK3, ELOA2, EML3, ENGASE, ENPP3, ENTREP2,
EP300, EPB41, EPCAM, EPHB6, ERAL1, ESRP2, EXD1, EYS, FAF2, FAM120AOS, FAM135B, FBN3, FBRS, FBXO30, FCHO1, FEZF1, FGD5, FGF4, FGFRL1, FHIP1B, FITM1, FLACC1, FLG, FLG2, FN1,
FOXC1, FOXK2, FPGT, FRA10AC1, FREM1, FREM2, FRY, FTSJ3, FUBP1, FUT7, FUT8, GATB, GATM, GCNT3, GFAP, GGT5, GLB1L3, GLDN, GOLIM4, GPRC5A, GRM3, GRM7, GSTA1, GTF2I, GUF1,
H1-2, H1-5, H2BC8, HAL, HAS3, HDAC10, HDAC4, HDHD5, HERC5, HERPUD1, HFM1, HIVEP1, HMCN1, HNF4A, HNRNPM, HNRNPUL2, HOXA4, HSP90AB1, HSPA4, HSPG2, HTT, HUS1B, HYDIN, ICAM3, IDH2,
IFT172, IFT27, IFT46, IFT88, IGSF10, IGSF3, IL16, IL18R1, IL2RA, IMPG2, IQGAP2, ITCH, ITGA10, ITGA2B, ITGAE, ITPKA, ITPR1, KANK2, KAT6B, KAT7, KCNAB1, KCNH2, KCNK16, KCNMA1, KCNQ4,
KCTD5, KDM2B, KDM7A, KIAA1549, KIAA1671, KIF21A, KIF6, KIT, KLF17, KLHDC8A, KLHL17, KLK2, KLK8, KMT2A, KMT2C, KPTN, KRT82, KRTAP10-5, KRTAP10-6, KRTAP9-8, LAMA1, LAMC3, LARP1, LCN10, LCN8,
LDB1, LDLR, LEPR, LGALS2, LHFPL2, LINGO4, LMBR1, LPAR3, LRCH1, LRFN2, LRP1, LRP4, LRRC15, LRRC53, LTN1, LUM, LY75, LY96, LYRM1, MAP1B, MAP1LC3C, MAP4K1, MAP4K3, MAPK12, MAPK15,
MAPK3, MARCO, MARK3, MCHR2, MCM2, MEGF11, MEMO1, MFRP, MGAM, MITD1, MME, MNS1, MRPL38, MRPL57, MS4A4A, MTHFD1, MTMR10, MTMR4, MTMR6, MUC16, MUC17, MUC19, MUC2, MUC4, MUC5AC,
MUC5B, MUL1, MYCBP2, MYH11, MYH13, MYH6, MYO18A, MYO5B, MYO7B, MYO9A, MYOM2, MYOM3, NAPG, NAV2, NAXE, NBPF10, NBPF9, NCAM2, NCF4, NDST1, NECAP1, NECTIN4, NEDD9, NELL1, NF1,
NHLRC3, NKAIN1, NKG7, NKTR, NKX2-2, NLRP7, NME1, NME1-NME2, NMUR2, NOC2L, NPIPB15, NPTX1, NR3C2, NUP107, NXPE4, OBSCN, OCA2, OGFR, OLFML1, OPCML, OR10J3, OR11G2, OR13J1, OR14I1, OR1L6,
OR2AE1, OR2AG1, OR5B3, OR5M9, OR7D2, OR7E24, OR8D1, OS9, OSBPL3, OSBPL7, OTOG, OTOGL, OTOP2, PADI2, PAG1, PALB2, PALS2, PARM1, PARP4, PATZ1, PAX7, PBX4, PCDH19, PCDHAC1, PCDHB2,
PCDHB3, PCDHB8, PCDHGB1, PCDHGB6, PCM1, PCNX3, PDCD6IP, PDE4DIP, PDE6C, PDGFRB, PDXDC1, PDZD2, PDZK1IP1, PEX2, PHACTR2, PHC1, PHETA1, PHF10, PIGQ, PIKFYVE, PJA2, PKD1, PLA2G15, PLA2G2F, PLEKHA2,
PNKP, PNPLA7, POLQ, POM121C, POU6F2, PPFIA1, PPP1R15A, PPP1R1B, PPP1R9A, PRDM13, PREX2, PRKDC, PRKG2, PRMT8, PRPH, PRSS22, PRSS55, PRTG, PRUNE2, PTPRA, PTPRF, PTPRM, PTPRN2, PTPRU, PWWP2B,
PYGO2, RALY, RAPGEF6, RASA4, RBM27, RBMXL3, RBP5, RCBTB1, RDH11, RDH5, REEP1, RELB, RET, RETSAT, RFPL1, RFX3, RHBG, RLIM, RNF17, RNF180, RNPS1, RPAP1, RPL3L, RPL4, RREB1,
RSF1, RYR2, SACK1D, SACS, SAMD3, SCAPER, SCN9A, SCNN1D, SCUBE2, SECISBP2, SELENBP1, SEMA4G, SENP5, SERINC4, SETX, SEZ6L, SF3B2, SFRP1, SFXN3, SGSH, SH3BP1, SH3TC1, SH3YL1, SHANK2, SIPA1L2,
SIX1, SLAMF6, SLAMF7, SLC10A1, SLC12A1, SLC12A5, SLC15A1, SLC17A4, SLC22A9, SLC2A1, SLC35A4, SLC38A9, SLC49A4, SLC4A2, SLC71A2, SLC8A2, SLCO1B1, SLIT3, SLITRK6, SLX4, SMAD2, SMG8, SMPD2, SNRPD2, SORT1,
SPATA2, SPATA31D1, SPATA31D4, SPEN, SPPL2C, SPRYD3, SPTLC3, SSX4, ST6GALNAC1, STK36, STMN4, STOML2, STYK1, SUN1, SUPT20H, SUPT6H, SVEP1, TAS1R2, TAS2R42, TBC1D14, TBC1D24, TBC1D8, TCF12, TCP10L3, TELO2,
TERF1, TEX14, TFRC, TGFBR3, TGIF2, THADA, THBS1, TIGD6, TLE3, TMEM31, TNFRSF11B, TNFRSF8, TNFRSF9, TNFSF9, TONSL, TOX, TP53, TPTE2, TRAF3, TRAF3IP2, TREM1, TRIM16, TRIM47, TRPM2, TRPV1,
TRPV2, TSGA10, TSPEAR, TSPOAP1, TTC24, TTLL13, TTN, TUBB8, TUBE1, TXK, UBN2, UBOX5, UBR5, UBXN6, UBXN7, UGT1A7, UGT2B10, UNC13A, UNC5B, UNKL, URB1, USH2A, USP6NL, VN2R1P, VPS13A,
VPS13B, VPS13C, VPS13D, VPS26A, VRTN, VWF, WDR48, WDR76, WIF1, XRN2, YTHDC1, ZBTB21, ZBTB37, ZBTB39, ZBTB41, ZCCHC2, ZCWPW1, ZDHHC18, ZFAT, ZFHX3, ZFHX4, ZFP90, ZFYVE1, ZMIZ1, ZNF136,
ZNF256, ZNF268, ZNF284, ZNF33A, ZNF362, ZNF479, ZNF496, ZNF551, ZNF598, ZNF649, ZNF654, ZNF721, ZNF777, ZNF844, ZNF98, ZNRF4, ZRSR2, ZSCAN5B
